PMC10886467__F2
Homo sapiens, Harmonizome dataset PFOCR Pathway Figure Associations 2024

An illustrative representation and overview of PINK1, Parkin, and related molecules in the regulatory pathway for mitophagy (Pathway Figure Optical Character Recognition, )

Study: PMC10886467
Link: https://pfocr.wikipathways.org/figures/PMC10886467__F2.html
Set type: pathway
Association: protein-pathway associations extracted from figures in published literature
Measurement: association by literature curation

Genes (7):
- MFN2 (mitofusin 2)
- TBK1 (TANK binding kinase 1)
- PARL (presenilin associated rhomboid like)
- VDAC1 (voltage dependent anion channel 1)
- OPTN (optineurin)
- MFN1 (mitofusin 1)
- PINK1 (PTEN induced kinase 1)
